Organism: Schizosaccharomyces pombe
Source: Gene Ontology annotations
Aspect: biological process
Evidence codes: IBA biological aspect of ancestor; IMP mutant phenotype

Genes annotated directly (8):
- bqt4: involved in, IMP PMID:38825008
- tts1 (tetra-spanning protein 1): involved in, IMP PMID:25103238
- ned1 (lipin, phosphatidate phosphatase Ned1): involved in, IMP PMID:12376568
- elo2 (fatty acid elongase Elo2): involved in, IMP PMID:30975915
- spo5 (meiotic RNA-binding protein 1): involved in, IMP (happens during meiosis II cell cycle phase) PMID:1417417
- man1 (LEM domain-containing protein Man1): involved in, IMP PMID:22540024; IBA
- lem2: involved in, IMP PMID:22540024; IBA
- nem1 (Nem1-Spo7 phosphatase complex catalytic subunit Nem1): involved in, IMP (happens during cell quiescence) PMID:30116786

Further genes annotated to more specific terms (20):
apq12, ase1, cmp7, cut6, did2, did4, ept1, fas2, ima1, imp1, les1, pim1, ptp4, skp1, tht1, vps20, vps24, vps32, vps4, vps60

GO term: nuclear membrane organization
A process that is carried out at the cellular level which results in the assembly, arrangement of constituent parts, or disassembly of the nuclear inner or outer membrane.
Identifier: GO:0071763
Synonyms: nuclear membrane organisation
Parent terms: is a membrane organization; part of nuclear envelope organization
Child terms with annotated genes: nuclear membrane fusion (1); nuclear membrane reassembly (9); nuclear membrane disassembly (2); nuclear inner membrane organization (2); mitotic nuclear membrane organization (11); nuclear membrane biogenesis (6)
